# single base insertion or deletion binding

Organism: Sus scrofa
Source: Gene Ontology annotations
Aspect: molecular function
Evidence codes: IEA electronic annotation

Binding to a double-stranded DNA region containing a single base insertion or deletion.

Genes annotated directly (1):
- PMS2 (PMS1 homolog 2, mismatch repair system component): enables, IEA

Further genes annotated to more specific terms (3):
MSH2 MSH3 MSH6

Identifier: GO:0032138
Parent terms: is a DNA insertion or deletion binding
Child terms with annotated genes: single guanine insertion binding (3); single thymine insertion binding (2)
